Organism: Mus musculus
Source: Enrichr library SILAC Phosphoproteomics
Set type: proteins whose phosphorylation changes after a perturbation
Resource: http://amp.pharm.mssm.edu/lib/keacommandline.jsp

Genes (97):
- Abcf1 (ATP-binding cassette, sub-family F member 1)
- Abl2 (ABL proto-oncogene 2, non-receptor tyrosine kinase)
- Acaca (acetyl-Coenzyme A carboxylase alpha)
- Ahnak2 (AHNAK nucleoprotein 2)
- Arglu1 (arginine and glutamate rich 1)
- Arhgef1 (Rho guanine nucleotide exchange factor 1)
- Azi2 (5-azacytidine induced gene 2)
- Bysl (bystin-like)
- Canx (calnexin)
- Ccnl1 (cyclin L1)
- Cdk11b (cyclin dependent kinase 11B)
- Chd3 (chromodomain helicase DNA binding protein 3)
- Chd4 (chromodomain helicase DNA binding protein 4)
- Chlsn (cholesin)
- Ddx21 (DExD box helicase 21)
- Ddx46 (DEAD box helicase 46)
- Ddx54 (DEAD box helicase 54)
- Cit (citron)
- Dis3l2 (DIS3 like 3'-5' exoribonuclease 2)
- Dnmt1 (DNA methyltransferase 1)
- Eif2s2 (eukaryotic translation initiation factor 2 subunit 2 beta)
- Eif3g (eukaryotic translation initiation factor 3, subunit G)
- Eif3j1 (eukaryotic translation initiation factor 3, subunit J1)
- Eif5b (eukaryotic translation initiation factor 5B)
- Eps15 (EGFR pathway substrate 15)
- Fnbp4 (formin binding protein 4)
- G3bp1 (G3BP stress granule assembly factor 1)
- Gatad2b (GATA zinc finger domain containing 2B)
- Gnl1 (guanine nucleotide binding protein-like 1)
- Gnl3 (guanine nucleotide binding protein nucleolar 3)
- Golm1 (golgi membrane protein 1)
- Gpatch4 (G patch domain containing 4)
- H1f3 (H1.3 linker histone, cluster member)
- H1f5 (H1.5 linker histone, cluster member)
- Hdgf (heparin binding growth factor)
- Hipk1 (homeodomain interacting protein kinase 1)
- Hnrnpd (heterogeneous nuclear ribonucleoprotein D)
- Hp1bp3 (heterochromatin protein 1, binding protein 3)
- Htatsf1 (HIV TAT specific factor 1)
- Huwe1 (HECT, UBA and WWE domain containing 1)
- Igf2r (insulin-like growth factor 2 receptor)
- Jun (Jun proto-oncogene, AP-1 transcription factor subunit)
- Kbtbd11 (kelch repeat and BTB (POZ) domain containing 11)
- KIAA0226
- Knop1 (lysine rich nucleolar protein 1)
- Lmnb1 (lamin B1)
- Lrrfip1 (leucine rich repeat (in FLII) interacting protein 1)
- Macir (macrophage immunometabolism regulator)
- Map3k20 (mitogen-activated protein kinase kinase kinase 20)
- Map4 (microtubule-associated protein 4)
- Pcm1 (pericentriolar material 1)
- Mcm2 (minichromosome maintenance complex component 2)
- Mdc1 (mediator of DNA damage checkpoint 1)
- Med24 (mediator complex subunit 24)
- Naf1 (nuclear assembly factor 1 ribonucleoprotein)
- Nek3 (NIMA (never in mitosis gene a)-related expressed kinase 3)
- Nkap (NFKB activating protein)
- Nmt1 (N-myristoyltransferase 1)
- Npm1 (nucleophosmin 1)
- Nrbp1 (nuclear receptor binding protein 1)
- Nucleolin (nucleolin multifunctional protein)
- Pak4 (p21 (RAC1) activated kinase 4)
- Pdia6 (protein disulfide isomerase associated 6)
- Plekho2 (pleckstrin homology domain containing O2)
- Ppan (peter pan homolog)
- Ppil4 (peptidylprolyl isomerase (cyclophilin)-like 4)
- Cap1 (cyclase associated actin cytoskeleton regulatory protein 1)
- Rabep1 (rabaptin, RAB GTPase binding effector protein 1)
- Rbm10 (RNA binding motif protein 10)
- Ripk2 (receptor (TNFRSF)-interacting serine-threonine kinase 2)
- RP23-306D20.2
- Rps6 (ribosomal protein S6)
- Safb2 (scaffold attachment factor B2)
- Sde2 (SDE2 telomere maintenance homolog (S. pombe))
- Sec31a (SEC31 homolog A, COPII coat complex component)
- Sik3 (SIK family kinase 3)
- Slk (STE20-like kinase)
- Sltm (SAFB-like, transcription modulator)
- Smarcc2 (SWI/SNF related BAF chromatin remodeling complex subunit C2)
- Snap23 (synaptosomal-associated protein 23)
- Spout1 (SPOUT domain containing methyltransferase 1)
- Srrm1 (serine/arginine repetitive matrix 1)
- Srrm2 (serine/arginine repetitive matrix 2)
- Srsf1 (serine and arginine-rich splicing factor 1)
- Srsf11 (serine and arginine-rich splicing factor 11)
- St13 (suppression of tumorigenicity 13)
- Sumo1 (small ubiquitin-like modifier 1)
- Tcof1 (treacle ribosome biogenesis factor 1)
- Tmem87a (transmembrane protein 87A)
- Lcp1 (lymphocyte cytosolic protein 1)
- Trp53bp1 (transformation related protein 53 binding protein 1)
- U2af2 (U2 small nuclear ribonucleoprotein auxiliary factor (U2AF) 2)
- Uba2 (ubiquitin-like modifier activating enzyme 2)
- Wee1 (WEE 1 homolog 1 (S. pombe))
- Ybx3 (Y box protein 3)
- Ythdc1 (YTH domain containing 1)
- Zranb2 (zinc finger, RAN-binding domain containing 2)

Gene set: down LS 30min LPS vs ctrl RAW264.7 macrophage (Mouse) [20222745]
Study: PMID:20222745
